Gene list: PMC5731705-pone.0189664.s004.xlsx-DN Vs Null-GO 0022414
Species: Homo sapiens
Database: Enrichr library Rummagene signatures
Study: PMC5731705
Set type: gene sets mined from supplementary tables of open-access papers
Resource: https://rummagene.com/

Labelled down (108):
ACE ADAM15 ADAMTS1 AKR1B1 ANTXR1 ASF1B BPTF CCL2 CCND1 CCNYL1 CCNYL2 CCNYL3 CDK2 CDKN1B CEACAM1 CEACAM5 CEACAM6 CEACAM7 CITED2 CREBRF CYP26B1 DDR1 DHCR24 DSN1 DUSP1
E2F1 E2F8 EGR1 EMP2 EPAS1 EREG ETV5 EXO1 FANCG FMN2 FOS FOSB GLI2 HAS2 HOXA11 HS6ST1 HSPA2 ICAM1 IFT81 IGF2R IGFBP5 IGFBP7 IL1B INHBA JUNB
KDM5B KRT19 LGR4 LHX9 LRP6 MCM8 MFGE8 MSH2 NASP NR2F2 NUDT1 OSR1 OXTR PARK7 PBX1 PCNA PDE5A PLA2G4C PPAT PRLR PSG1 PSG3 PSG4 PSG6 PSG7
PSG8 PSG9 PTGDS PTGS2 PTN PTPRN RAD51 RBPJ RPL39L RPS6KA2 RRM1 RSPO3 RUVBL1 SEMA3A SFRP1 SFRP2 SIX4 SMC1A SOCS3 STC2 STRA6 SULF1 TBX3 TGFB1 TIPARP
TNFAIP6 TRIP13 TXNRD3 TYRO3 UMPS WNT2 WNT5A ZMIZ1
